response to lithium ion (GO:0010226)
Rattus norvegicus, miEAA, GO Annotations indirect mature

microRNAs (2):
rno-miR-181a-5p, rno-miR-378a-5p
